Set: outer SZ in posterosuperior (dorsal) parietal cortex
Species: Homo sapiens
Database: Harmonizome dataset Allen Brain Atlas Prenatal Human Brain Tissue Gene Expression Profiles
Set type: tissue
Association: gene-tissue associations by differential expression of gene across tissues
Measurement: gene expression by microarray

High expression (747):
PRR11 SGCB SCRN1 KRI1 ELAPOR1 VANGL2 WIPF3 SLC44A2 ELAVL1 EVC GSTM5 KLF3 DDAH2 NRG1 KANSL3 PRDM16-DT PREX2 FCGBP EZR PLAGL1 OR1A1 INCENP GRAP IGSF9 OPLAH
FLNA XKR5 SLC35D1 CNTFR PKMYT1 MDC1 NCAPD3 ARHGAP17 ARAP3 SERINC2 FBN2 THBS2 NHLH1 MNX1 FHOD3 LOC286359 SELENON GPR146 RNFT2 ALG8 IQGAP3 GPX3 NRM CRTC2 TPX2
HGF MDK SYNGR1 PCDHB5 SPC24 RECQL4 DBN1 SDCBP GADD45G TCF3 KIF20A UCP2 SPAG5 PUS7 SLC8B1 RFFL PLK1 IGF2BP2 KCNH7 LRP8 RNF26 MKI67 GCN1 STOM MCM7
SERPING1 RTL8A LZTS2 MZB1 SFXN5 KIF22 ARAF CHTOP SHMT1 SEL1L3 NCSTN GINS4 GTSE1 PC RALBP1 LMNB1 DAPK2 SGPL1 PPP1R17 GSTP1 LRRC57 HASPIN CHRDL1 UNK LGALS3BP
CENPF ROBO2 POLG MLC1 COL9A2 PLEKHG4 ARHGEF1 SF3A1 PRAG1 EPHB2 FBLN1 NHERF1 IRF7 VSIG10 MXRA8 MOXD1 ZNF321P SMOC1 HNRNPUL1 EHD2 SLC16A9 CLMB H2AX XRCC2 NCAPD2
FXYD2 CAPN9 SNX33 COMMD4 ACSBG1 LOC150776 PGGHG MMP19 POLD1 PARP1 CDC20 APEX2 COASY MAVS LOC440292 PEA15 ZHX3 SRRT LRP5 PDPN PLCD1 CTNNA1 ESPL1 FKBP9 PSMC3IP
MBD6 SZT2 UBE2CP4 PDE6H EMP3 TRIM21 HDAC3 CAPG CDCA3 MYO10 BGLAP OBSL1 PHLPP1 AIF1L RFT1 CCER2 ARSA CARHSP1 CCND2 TROAP DUSP16 MED16 LYN PLXNB2 OAF
SLC13A3 APBA3 ITGB5 SOX11 CA12 TEAD2 SOX3 MAPK7 RELA TYK2 PDIA4 EDEM2 MESD ANXA11 SLC7A3 HS3ST1 PREX1 KIF4A PAGE1 PHLDB3 PI4K2B POLA2 SCAMP2 SHMT2 HNRNPD
PHLDA1 KIF15 IGDCC3 LYAR COMT PRKD2 SLC4A8 CKB SLCO1C1 OGFOD3 KHNYN UBE2C PON1 LAS1L CDT1 EOMES UBE2S HROB BRIP1 PCDHGB4 MAPRE1 SDF4 MANF SORBS2 DDX39A
RFXANK JRK PTTG1 PAQR8 RNASEH2A GINS2 LOC643441 PLP2 POC1A STK17A HMGB3P6 RAD51 FAM120C VKORC1 NDE1 SMC4 TNC TK1 CPXM1 PTTG3P MYBL2 ELOVL1 FGFRL1 UPF1 WDR91
GTF3C1 TGFB1I1 ASPN CDK5RAP3 SLC27A1 CPSF1 EMP2 WASHC5 FLNB PDCD4-AS1 KIF2C SACK1D SAT1 PLCE1 LIG1 TRAF2 TIMELESS FBXO17 MAPK1IP1L ORAI1 CCNB2 NEUROG1 BCKDHA ZC3H4 NCAPH
TACC3 JPT2 CHST3 HSPB1 FANCI KDELR1 SOAT1 FOXP4 CENPM PTTG2 AAAS EMX2 LMNB2 DFFA ZNF557 ADH4 CHST14 FMNL3 LOC100129034 TICRR ANKRD35 ACTN1 NUMA1 CCS ELAC2
PTGFRN BANP TBC1D5 LRCH3 PHF19 MCM2 WSCD1 PRC1 CAD CHRDL2 FLOT2 IRF2 SLC3A2 COL9A3 RRM2 PIMREG GLB1 KIF23 GLI3 CARD8 CKAP2L BIRC5 TRIOBP CLIP3 ZNF384
TBC1D1 TDP1 GPN2 ABHD4 FES PRDX1 MMS22L CDC45 DHODH MTHFD1 KHSRP CHAF1B SEPTIN9 KIFC1 PENK SORD LDLRAP1 NID1 LGALS3 WDR4 TMEM132B GPC2 EZH2 LAMC1 DIDO1
FKBP9P1 TONSL EPHB4 COL6A1 FZD8 INSM1 SCRIB RACGAP1 CENPA SORBS3 FNBP1 NME4 C6orf89 KNTC1 TTYH2 ATP1B2 KLC1 EFNB1 LYPD2 TYMS GATAD2A RANBP1 PROSER1 BMP7 FGFBP3
FOXN4 ANGPTL2 SMC1A SERPINA4 TRIM43 GEMIN4 TPP1 SFRP1 PACSIN3 NXN CTBP1-DT GUCY1B2 AURKA NCAPG2 DHTKD1 PTPRZ1 CLK3 MSH5 PLEKHG4B OR2A9P TMEM131 PRELP NPEPL1 CHCHD7 BAGE4
C1orf35 KAT6A CD99 GYS1 REEP4 CHTF18 TTC31 PPP2R1B SSRP1 SNRNP200 DCAF7 MORC2 EP400P1 WDFY3-AS2 HMCES ACAD10 CEP131 EME1 PTGER4P2-CDK2AP2P2 NUDT1 BTBD17 DPY19L1 SLC25A18 AKR7L ARHGEF5
SLC43A3 GLYATL2 MBTPS1 FRMD4A APOM LOC390705 SLC38A3 ANGPTL1 DCPS FEN1 KIF11 GLI2 FANCA CDK6 UNC5D FAM107A CASQ1 DDX27 SPC25 AGO1 DTL SPECC1L DVL3 GNAI2 NOL9
NCAN SYNRG RNF213 CELSR1 NCOR2 NFKBIB TOP2A CCNA2 FZD2 PHYHD1 RPN2 DHRSX LIFR CEACAM22P ACAA2 IL10RB-DT ITPRID1 DTYMK DDX55 RHOJ ASL CDCA5 AS3MT EFS PHACTR4
SFT2D2 HMGB3P24 HDAC1 DNAJC11 PRDM16 SMG9 NOD1 MELK SPDYE2B ZNF609 ACACB PSRC1 TBC1D22A-AS1 CERS1 RAD54L CACTIN PMF1 XRN1 LOC389842 MSI2 SLC7A10 MGC70870 MFAP2 HMGB3P27 SLC2A10
MOV10 PAICS BCL2L14 ACTMAP SEMA4C ABTB2 CCDC150 PHRF1 H2BC11 MYT1 PABIR2 ACADVL HJURP RAVER1 ZFAND3 HIRIP3 EXOSC10 SAMD4B CELSR2 TOB2P1 TCF7L1 LUC7L2 CHEK1 LINC01001 MCM3
DERL3 MFAP4 MASTL HES6 VEGFA PRKX EVA1C DNAAF5 KDELR2 CNOT12 ZC3H18 CCDC18 TMEM79 HMG20B CDH4 PLIN3 SPEN SNRPA ITGA7 SLC12A7 PCNA SLC26A10P E2F2 ILK LRP4
MUC1 HOPX ITGB8 UBE4B RPA1 TTF2 SYT11 ACSS2 SCARA3 HMGB3P1 MYO6 KIF7 NDC80 ACOX2 CLN6 RHPN2P1 AKR7A2 NCOA5 KCNN3 LRRC8A EP400 H6PD TKTL1 SETD7 TPM4
BRAT1 VPS39 METTL25B MRO UBE3B ZNF257 VIM HUWE1 RLBP1 TRIP13 SLC1A3 GTF2I KRT17P5 CCNJL NUDT5 UBIAD1 UNC45A CD151 HAUS5 APOBEC2 GPR39 DHX8 PLOD3 RECK RAD51B
BOC FAM53B ZNF462 AKR7A3 SEMA5B CIP2A INPP5B DRG2 SNX1 MIER3 NOTCH2 RCC2 IMPA2 CD9 CEP55 IGFBPL1 ANKHD1 UHRF1 STON2 FABP5P3 DNA2 WNT11 F3 PCLAF PLVAP
CUX1 ITPRIPL1 SNRPD3 SRRM2 EMILIN2 NELFE PSKH1 DDX11 LHX2 CBX2 SALL3 NEIL3 GOLIM4 SREBF1 OTOS CDK4 CDON MCM6 MAPKAPK3 LAMA5 NEUROD4 ORC1 LOC730234 NR1H2 PRKY
SLC25A20 BBS2 EFEMP2 RIBC2 ZNF219 TMEM158 KIF19 LOC100133150 SPG7 FANCD2 HNRNPA3 MPDU1 KIAA0586 AURKB NUP205 DMRTB1 PAX6 DHFR OTX1 PAG1 RPS26 FANCG HMGN2 BORCS8 WDR24
JMJD6 THSD1 SEPHS1P4 EXO1 ARHGEF39 ASAP2 ST8SIA1 CPT2 SNORD22 PRIM2 SLC2A5 FOLH1 ANXA6 SYVN1 OR1D5 ANXA7 ROM1 CTBP2P4 NASP ADCY7 PCDHB16 HILPDA SEC16A AEBP1 ZFPL1
NEDD4L ZBED2 PLAC9 TFAP2C RGCC CENPH OVCH1 DMRTA2 POU3F2 RASA4CP EP300 TTLL4 FABP5 ZNF629 MCM4 SERPINH1 PSME1 SEMA4D HDAC7 BCKDK WDR5 RRP8 SKA3 RER1 SEPTIN11
ARHGEF6 TMEM161A DEPDC4 LRRC10B TIMP2 HMGB3P30 TRA2B CSTB TRAIP DHX16 ACP3 CDC25B CYS1 DCHS1 CCNB1 CORO2B NPC2 CCL19 JUND TMEM217 CIMAP1B CHAF1A

Low expression (509):
MPV17L, STRADB, CFAP36, ZNF271P, NAP1L3, FAM204A, CEP19, DGKE, LRRC49, TSC22D3, WDR44, STS, PFKFB2, TMEM64, CCDC32, TLCD4, ARLN, KCNS1, FAM133A, UBE2E2, TAX1BP1, PLPP7, NUDT2, GUCY1B1, VSTM2A,
OLA1, IFT20, ARMC10P1, PIK3R1, C11orf71, DYNLT2B, ATXN7L3B, CCDC181, C1orf52, LRRC28, CXADRP3, HJV, THOC7, TMEM200A, SLC22A16, PRKAA2, XKR4, PCOLCE2, SGK1, TTC5, BFSP1, FRAT2, DNAJC6, ZNF215, NECTIN3,
C4orf36, BBS12, MAPDA, FBXO9, ZNF436, CCDC186, GNPNAT1, SMKR1, NDUFA5, DNAJC25, TMEM183A, TENM3, RSPH4A, LGALS8, MTMR9, KLHL13, UGCG, SPATA17, CELF4, FERRY3, TREH, CDC37L1, BBOF1, RRAS2, VWC2,
LOC441052, KCNJ16, LOC100133211, PRKCI, BCAT1, RALA, FAM169A, AJAP1, TPK1, EPB41L4B, LOC440934, ATMIN, CYB5D2, CYRIB, FAM229B, ORC4, FBXL17, ATG9B, UBE2W, TRIM71, ABHD10, RAPGEFL1, HNRNPH2, BCL2A1, SLC22A15,
CSF1, ATG5, PIERCE1, CDRT15P3, FAM3D, GH2, IL1RAP, ARL6, EEF1A1P24, DALRD3, TNRC6C, GVINP1, NECAB1, AGL, LOC400553, CNTN4, MLF1, IFIT5, MAP9, CCNQ, CDX1, DPP10, HENMT1, CACNA1C, CLDN12,
ZC3H12B, PRRG1, PHOSPHO2, ERCC4, MATCAP2, LINC01140, CISD1, ABCA5, ARHGAP27P1, CSMD3, PGP, CACYBP, MAP3K2, NTRK2, PRR29, MEG3, GPR52, NWD2, MTPN, CHRND, LNX2, PARP8, TMEM126A, RIMS2, ACAT1,
DGCR5, ADCY5, LGI1, ANO9, PPM1H, NDUFB1, ARMC10, BOK, PPCS, SUB1, MAGEH1, TUSC3, ATP6V1C1, NTRK1, PSMG4, KCNQ5, RTN4, IFTAP, LORICRIN, FLT3, PELI3, LOC151174, RALGPS2, CCNQP1, CHMP2B,
EEF1A1P9, ARV1, PANK3, CLIP4, RIOK3, RARS2, WTIP, KIRREL3, NME7, DYDC2, ATRNL1, S100P, RSPH10B, CFAP184, JAZF1, NCOA4, ISCA1, AAGAB, PLA2G10, CBX6, TRIM7, CUL3, EXOC8, EXOC3-AS1, CCR10,
AGPS, CHORDC1, ARMCX5, PABPC1L2A, CDK8, RWDD2B, COL4A4, KCNAB1, ESRRG, NORAD, AGTPBP1, STPG1, KLHL18, FAM201A, GRM1, LRRC56, NRG2, ATXN1, PAXIP1-DT, KBTBD6, CAMLG, SLC30A9, CNGB1, RAB3A, PALM2AKAP2,
HTR7, SRP19, EID2B, ZNF233, TTC23L, PPP1R2, STEAP2, CHRNA7, TMEM117, DNAH5, DCUN1D1, PTPN20, PLA2G12A, EPPK1, CHRM2, FAM13C, GPLD1, ZNF165, RWDD3, MEF2A, ASNSD1, SESTD1, GUCY1A1, TRPM3, CSRNP3,
KCNH3, CACNA2D3, PCYOX1, RAB9B, MAP2K4, MTX2, GALNT1, NIPSNAP3B, CCZ1B, STXBP5L, CACNA1G, GABRR1, COPS2, RPSAP15, RAB39A, SHOC2, TMEM236, DENND10, RGS2, ANKRD45, ATP5IF1, NCOA7, LSM11, BOLA3, NDFIP2,
EIF3J, VAPA, GPR6, YIPF5, EID2, ZNG1E, CCDC148, KLHL2, ATP5MC3, TRPC2, NECAP1, AADAT, CCDC62, TPSAB1, UFSP1, TINAG, CDK14, BTBD10, TENT4B, PTEN, KRT18P55, PTK2B, RFK, GAS7, CADPS,
ABITRAM, FRY, COXFA4, OR2L13, FRMPD4, PTS, ORM1, SLC27A3, NAV3, CPNE8, LOC644189, IRX2, FOXB2, RGS17, PRICKLE2, BECN1, AP3S1, ADAM19, RAB3IP, TUBE1, SRPRB, ACOT4, FRRS1L, AFG1L, REG1CP,
KSR1, ALKBH8, SMIM11, SLC22A4, BIVM, SH3GLB1, PSMD10, AKIRIN1, FBXO44, PACSIN1, ZUP1, UQCRC2, STX3, KLK7, YAF2, FLJ32790, TDRD7, OPRL1, COX20, MESP2, UBASH3B, SPAG1, C11orf40, CNTN1, CPEB3,
MOB4, WDR37, RAB11FIP3, SLC2A13, SPATA33, LRRC4C, NANOS1, LOC375196, ANKRD46, NRG3, CARNS1, DCAF6, REP15, CIBAR1, ACSL3, SLC25A41, ZPLD1, SLC16A8, MAGI1, TRAPPC5, OCIAD1, OSTM1, MAL2, PRM3, PRKCB,
TMEM250, PLD6, FAM135B, AGBL3, PPP3CA, CYP2E1, SCN1A, C2orf15, RHOF, OLFM3, PTPRN2, CRLF2, EPHA6, SNX4, UNC5B-AS1, SYCE1, CXADR, SYS1, RPP25, SCOC, HTR7P1, ACTR10, ENTREP2, MRPL34, PAK1IP1,
NFU1, TRIM2, PCDH19, ZNF789, PSMG1, CLTC, IQCK, TGFB2, TBX6, EZHIP, SEC62, LGI2, OGDHL, GET1, ST3GAL5, SPIN2A, TMEM14A, CYP4Z1, TRIM64EP, MARCHF2, MYLK4, GLYATL1P4, GHITM, TSNAXIP1, MTSS1,
STK16, ROPN1L, NAPG, DNAJB8, ITIH6, C2CD4C, SMIM8, ASCC3, C6orf141, IFITM10, KIFC3, TRAPPC10, ARL16, ERICH3, RAB3C, MCRIP2, SLC25A14, ENPP2, RAB14, DUSP3, GSKIP, YBX2, ATP2C1, LOC642852, RARS1,
PTPRJ, HECTD2, UQCR11, PCDH9, HOMER2, UBLCP1, MDH1, SPEF1, SPIN2B, FAM135A, TMCC1, CYP26C1, IFT22, DPY19L2P3, SACK1H, SLC27A5, ANKMY2, WFDC3, NDUFAF4, ZCCHC18, ISM1, DSTN, DDHD1, MRPL1, ZNF415,
NAP1L2, RIMS3, KCNMA1, C2orf69, FOXD4L3, GPA33, PPM1E, MICU3, ZCCHC17, PLB1, ATP2B3, PAGE2, EFR3A, TPRG1L, RGS7BP, CCZ1, GAN, COLGALT2, FBXO2, SOWAHA, RCHY1, RPL31P11, SLIT3, SPATA32, OR51M1,
CXCL3, HCFC2, CABP1, HOXB13, ORC5, MPC2, GPR61, MORF4L1, UBR3
